Organism: Homo sapiens
Source: ChEA3 tissue library, fibroblast
Content: genes co-expressed with the factor in samples of this tissue

Co-expressed genes (300):
SFT2D2, VN1R107P, MBNL1, AC112229.1, OR2A42, HERC2P9, RAF1P1, AC004945.1, ZNF426, SMAD2, PPP1R12A, RP11-1023L17.2, AP004289.2, DOCK5, ASS1P2, CCDC85A, LCORL, AC010150.1, NFAT5, TIAM2, ATP5MKP1, ERBIN, EPC1, CIMAP1C, EPG5,
AP000769.1, CHIC1, CEP95, LRP2BP, PPIP5K2, DOCK10, NAIP, HERC4, ELL2, RP11-347C12.12, FSIP2, ODF2L, NF1, NEDD4, CDK6, ADAMTSL3, RP11-893G17.4, NAV3, RP11-256K9.1, TMEM212, DST, N4BP2L2, CFLAR, CHD2, FEZ2,
DBT, ZNF441, TOR1AIP2, REL, FRYL, PIEZO1P1, SMG1, SETD2, SULT1B1, CNKSR3, ZNF621, GYG2P1, PTPN14, GPATCH2L, TMEM182, NOPCHAP1, CPLANE1, AC011225.1, RP11-369K17.2, AC254995.1, DZIP1L, CRIM1, RP5-849L7.1, STK4, PDCL3P6,
CENPC, BLOC1S6, RP11-71C5.2, RP11-437B10.1, IQGAP1, ATP9B, AAK1, ZBTB38, TLE4, HAPSTR1, NOTCH2NLA, ANKRD28, FRMD6, INTU, FRK, FAM241A, ZNF280D, SNRPEP2, ZNF639, KRTAP5-9, INPP4B, CYSLTR1, ZNF345, KIAA1328, ZNF587,
FAM228B, PDZD2, MORC4, MBD5, DOCK7, RP11-390G14.1, RP11-478C1.8, CCDC125, WDPCP, ASB3, CFAP54, ORC4, PEAK1, VMP1, OPHN1, ARHGAP15, GLS, PARP15, OMG, EYS, TIGD1, ABL2, NOL9, RP11-153M7.3, ETF1P2,
SRSF11, TAOK1, ANKRD40, RAB21, RP11-4M23.7, FTO, SNTB2, GLIPR1L2, ATP10B, NBPF10, RNF217, RP11-728K20.1, RASAL2, MED13L, WHAMMP3, PGM5P2, PCDHA4, SEC14L4, TANC2, KPNA5, BLID, VPS13B, HERC2P5, RP11-307A17.2, GEN1,
HELB, MIPOL1, TBC1D31, SMG1P1, ADAMTS6, PLEKHA2, NRIP1, GCC2, KANSL1, TAS2R18P, RP11-689J19.1, TBC1D8B, ODCP, TCF4, KATNAL1, CDC42BPA, IKZF3, HERC2P8, RP11-504P24.3, ACOT11, REV1, RP11-9J18.1, CFAP69, AKR1B15, TYW5,
AL023806.1, TSC22D2, PPP2R3A, STARD8, UBA6, TMEM45A, FSD1L, PPP1R3E, WASHC4, ZNF280C, KLRD1, SPDYE16, POM121L7P, METTL6, RSPH10B, XRN1, EID3, SCAF11, ASTN2, PALS1, RP5-1000K24.2, VCPIP1, ATL3, ZNF655, SHPRH,
AC073333.1, TFAP2A, NKTR, IKZF2, TMEM41B, LCOR, CTB-134H23.3, PKD2, RBL1, SLC8A1, MAP3K2, C4BPB, EVI2B, RP11-101P17.14, ZC3H14, BMPR2, PPIAP2, ANKRD50, ZNF543, PDHA1P1, PDE12, TRPM7, BTN2A3P, PDE1C, AGO3,
PBRM1, RSPH10B2, RB1CC1, FAM221A, PDE6A, CLN5, ZZZ3, TRIM52, MIER1, CNST, NBPF9, ASPM, KYNU, GCSAM, SPIN3, LEAP2, LPP, RPAP2, ROCK1, NDUFAF5, ZC3H11D, MYLK3, PSME4, NCOA3, LCLAT1,
MTND2P29, L2HGDH, AK3P5, TBC1D19, DSEL, HIVEP1, SACS, SLC38A2, MYO1F, OPN1SW, ZBED6, RP11-193I22.2, ZNF451, AC131263.1, AL590235.1, DNAJB14, PSMD10P1, PCNX4, SLC60A2, FMN2, ARHGAP5, MAML2, MT1P3, CD44, GJC1,
COBLL1, PUS7L, PHC3, ZCCHC8, ELK4, KCNB1, PFN1P2, TERB1, LRCH3, C4orf36, LRIG2, LDHAL6CP, CDV3, MTX3, NFKBIZ, PNPO, USP33, RP11-567G24.1, DENND1B, CEACAM22P, FAM204CP, PMM2, XKR9, AEBP2, RP11-445J14.1

Transcription factor: CLOCK (clock circadian regulator)
